Organism: Macaca mulatta
Source: Gene Ontology annotations
Aspect: molecular function
Evidence codes: IEA electronic annotation

Genes annotated directly (1):
- CD36 (CD36 molecule): enables, IEA

GO term: oxidised low-density lipoprotein particle receptor activity
Combining with an oxidised low-density lipoprotein particle and delivering the oxidised low-density lipoprotein particle into the cell via endocytosis.
Identifier: GO:0150025
Synonyms: ox-LDL particle receptor activity; oxidised LDL particle receptor activity; oxidized LDL particle receptor activity; oxidized low-density lipoprotein particle receptor activity; oxLDL particle receptor activity
Parent terms: is a lipoprotein particle receptor activity
